# GOBP_REGULATION_OF_DELAYED_RECTIFIER_POTASSIUM_CHANNEL_ACTIVITY

Organism: Homo sapiens
Source: MSigDB 2026.2.Hs, GO biological process

regulation of delayed rectifier potassium channel activity

Members (7):
VAMP2, ANK3, KCNE2, KCNQ1, KCNRG, KCNE1, KCNE3

Exact source: GO:1902259
